Relations of Homo sapiens CKB in curated interaction databases, through Pathway Commons

CKB interacts with ABCB7 (BioGRID) [PMID 26344197]; ACD (IntAct/BioGRID) [PMID 21044950]; ACE2 (BioGRID) [PMID 36057605]; ACO2 (BioGRID) [PMID 26344197]; ACTB (BioGRID) [PMID 35831314]; ACTC1 (BioGRID) [PMID 30890647]; ACTN1 (BioGRID) [PMID 26344197]; ACTN4 (BioGRID) [PMID 26344197]; ADAR (IntAct) [PMID 22810585]; AGRN (BioGRID) [PMID 29872149]; AHCY (IntAct) [PMID 28877994]; AIFM1 (BioGRID) [PMID 34079125]; AKAP1 (BioGRID) [PMID 34079125]; AKT1 (BioGRID) [PMID 16027165]; ALDOA (BioGRID) [PMID 24981860, 26344197]; ALDOC (BioGRID) [PMID 26344197]; ANAPC2 (BioGRID) [PMID 34079125]; ANKRD55 (BioGRID) [PMID 31620119]; API5 (BioGRID) [PMID 35831314]; AR (BioGRID) [PMID 32814769]; ARHGAP11A (BioGRID) [PMID 32203420]; ARHGAP11B (IntAct/BioGRID) [PMID 32203420]; ARHGAP17 (BioGRID) [PMID 32203420]; ARHGAP24 (IntAct/BioGRID) [PMID 32203420, 36168627]; ARHGAP39 (BioGRID) [PMID 32203420].
CKB interacts with ARID3A (IntAct/BioGRID) [PMID 24981860]; ARIH2 (BioGRID) [PMID 31253590, 34518685]; ARMC8 (BioGRID) [PMID 29911972]; ARPC1B (BioGRID) [PMID 36380368]; ASB12 (BioGRID) [PMID 24337577]; ASB16 (BioGRID) [PMID 24337577]; ASB9 (IntAct/DIP/BioGRID/HPRD) [PMID 16189514, 17148442, 19060904, 20302626, 24337577, 25416956 and 9 more]; ATF1 (BioGRID) [PMID 25192599]; ATXN3 (BioGRID) [PMID 30455355]; B9D2 (IntAct/BioGRID) [PMID 26638075]; BAG1 (BioGRID) [PMID 34428256]; BAP1 (BioGRID) [PMID 35446349]; BASP1 (BioGRID) [PMID 24981860]; BGLT3 (BioGRID) [PMID 32347575]; BICD1 (BioGRID) [PMID 28718761]; BIRC3 (BioGRID) [PMID 30948266]; CALCOCO2 (BioGRID) [PMID 33545068]; CALR (BioGRID) [PMID 24981860]; CAST (BioGRID) [PMID 26344197]; CCDC6 (BioGRID) [PMID 32062451]; CCDC8 (BioGRID) [PMID 24711643]; CCNF (BioGRID) [PMID 33729478, 36114006]; CDC27 (BioGRID) [PMID 32152539]; CDK2 (BioGRID) [PMID 21319273]; CENPJ (IntAct/BioGRID) [PMID 26638075].
CKB interacts with CEP120 (IntAct/BioGRID) [PMID 26638075]; CFTR (IntAct) [PMID 36012204]; CKM (IntAct/BioGRID/HPRD) [PMID 9748661, 26186194, 28514442, 33961781, 35271311]; CNDP2 (BioGRID) [PMID 22863883]; CNTRL (IntAct/BioGRID) [PMID 26638075]; CNTROB (IntAct/BioGRID) [PMID 26638075]; CSE1L (BioGRID) [PMID 22863883]; CTTN (IntAct) [PMID 28877994]; CUL1 (IntAct/BioGRID) [PMID 21145461]; CUL3 (IntAct/BioGRID) [PMID 21145461, 35563538]; CUL5 (BioGRID) [PMID 34518685]; CUL7 (BioGRID) [PMID 24711643]; CXADR (BioGRID) [PMID 34079125]; DCAF15 (BioGRID) [PMID 31452512]; DCTN2 (BioGRID) [PMID 34079125]; DDR2 (IntAct/BioGRID) [PMID 35384245]; DDRGK1 (BioGRID) [PMID 32807901]; DDX10 (BioGRID) [PMID 26344197]; DFFA (BioGRID) [PMID 22863883]; DISC1 (IntAct) [PMID 31413325]; DLD (IntAct/BioGRID) [PMID 22863883, 29128334]; DLST (IntAct/BioGRID) [PMID 29128334]; DNM1L (IntAct/BioGRID) [PMID 29128334]; DOCK7 (IntAct/BioGRID) [PMID 32203420]; DOCK8 (IntAct/BioGRID) [PMID 32203420].
CKB interacts with DUSP19 (BioGRID) [PMID 28675297]; EEF2 (BioGRID) [PMID 22863883]; ENO1 (BioGRID) [PMID 24981860]; ERBB2 (IntAct/BioGRID) [PMID 31980649]; ERP44 (BioGRID) [PMID 22863883]; EZH2 (BioGRID) [PMID 36517590]; FHIP1A (IntAct) [PMID 34882091]; FNDC3A (BioGRID) [PMID 32963011]; FTO (BioGRID) [PMID 22863883]; FUS (BioGRID) [PMID 25192599]; FZR1 (BioGRID) [PMID 33306668]; G6PD (BioGRID) [PMID 22863883]; GABARAP (IntAct) [PMID 20562859]; GABARAPL2 (IntAct) [PMID 20562859]; GJA1 (BioGRID) [PMID 34079125]; GOLGA2 (BioGRID) [PMID 17036164]; HAX1 (BioGRID) [PMID 32877691]; HDAC5 (BioGRID) [PMID 21081666]; HDAC6 (BioGRID) [PMID 35676659]; HDGF (BioGRID) [PMID 35831314]; HDLBP (BioGRID) [PMID 36244648]; HEXIM1 (BioGRID) [PMID 29845934]; HMGB2 (BioGRID) [PMID 22863883]; HNRNPA2B1 (BioGRID) [PMID 24981860]; HNRNPK (BioGRID) [PMID 35831314].
CKB interacts with HNRNPL (BioGRID) [PMID 35831314]; HNRNPU (BioGRID) [PMID 35831314]; HSP90B1 (BioGRID) [PMID 24981860]; HSPE1 (BioGRID) [PMID 24981860, 26344197]; HUWE1 (BioGRID) [PMID 25147182]; ILF3 (BioGRID) [PMID 35831314]; ILK (IntAct/BioGRID) [PMID 21900206]; IQCB1 (IntAct/BioGRID) [PMID 21565611]; IQGAP1 (BioGRID) [PMID 35831314]; ISOC1 (BioGRID) [PMID 22863883]; JUN (IntAct) [PMID 25609649]; KCTD9 (BioGRID) [PMID 36055981]; KLF16 (IntAct/BioGRID) [PMID 35140242]; KPNA4 (IntAct) [PMID 22810585]; KRT17 (BioGRID) [PMID 29859926]; LACC1 (IntAct) [PMID 27478939]; LAMTOR1 (BioGRID) [PMID 34079125]; LARP7 (BioGRID) [PMID 29845934]; LDHB (BioGRID) [PMID 22863883]; LGALS9 (BioGRID) [PMID 31995728]; LMNA (BioGRID) [PMID 35271311]; LMNB1 (BioGRID) [PMID 35831314]; LRRK2 (BioGRID) [PMID 31046837]; LZTR1 (BioGRID) [PMID 30442762]; MAGEL2 (BioGRID) [PMID 34265304].
CKB interacts with MAP1B (BioGRID) [PMID 35777956]; MAP1LC3A (IntAct) [PMID 20562859]; MAP2K2 (IntAct/BioGRID) [PMID 32707033]; MAPK13 (IntAct) [PMID 19135240]; MAPT (IntAct) [PMID 35063084]; MDH2 (BioGRID) [PMID 24981860]; METTL14 (BioGRID) [PMID 36597993]; MLH1 (IntAct/BioGRID) [PMID 20706999]; MOB3C (BioGRID) [PMID 37536630]; MOV10 (BioGRID) [PMID 22658674]; MSX2 (BioGRID) [PMID 35356984]; MTCH2 (BioGRID) [PMID 32877691]; MYC (BioGRID) [PMID 30415952]; MYH7B (BioGRID) [PMID 26344197]; MYO9A (BioGRID) [PMID 32203420]; NAA40 (BioGRID) [PMID 33916271]; NANS (BioGRID) [PMID 22863883]; NAPA (IntAct) [PMID 28877994]; NAPG (IntAct) [PMID 28877994]; NBR1 (BioGRID) [PMID 33545068]; NCLN (BioGRID) [PMID 35271311]; NDN (IntAct/BioGRID) [PMID 32529326]; NEDD4 (IntAct/BioGRID) [PMID 24981860]; NFX1 (BioGRID) [PMID 31059266]; NGB (BioGRID) [PMID 31405213].
CKB interacts with NHERF1 (BioGRID) [PMID 22863883]; NMI (BioGRID) [PMID 35831314]; NPEPPS (BioGRID) [PMID 22863883]; NTRK1 (BioGRID) [PMID 25921289]; OBSL1 (BioGRID) [PMID 24711643]; OGT (BioGRID) [PMID 32994395]; OTUB1 (IntAct) [PMID 26752685]; PAK2 (BioGRID) [PMID 22863883]; PAX8 (IntAct/BioGRID) [PMID 35140242]; PCDH7 (BioGRID) [PMID 36762613]; PCM1 (BioGRID) [PMID 32062451]; PDCD4 (BioGRID) [PMID 35831314]; PDIA3 (BioGRID) [PMID 24981860]; PEBP1 (IntAct/BioGRID) [PMID 31980649]; PFAS (BioGRID) [PMID 22863883]; PFN1 (BioGRID) [PMID 24981860]; PGRMC1 (BioGRID) [PMID 31067491]; PHGDH (IntAct) [PMID 28877994]; PHOSPHO1 (IntAct/BioGRID) [PMID 28330616]; PLA2G4A (BioGRID) [PMID 22939629]; PLEKHA4 (BioGRID) [PMID 31091453]; PLEKHA7 (IntAct) [PMID 28877994]; POC1A (IntAct/BioGRID) [PMID 26638075]; POT1 (IntAct/BioGRID) [PMID 21044950]; PPIB (BioGRID) [PMID 24981860].
CKB interacts with PPP1CA (IntAct/BioGRID) [PMID 22321011]; PPP1CC (BioGRID) [PMID 17683050]; PPP2R1A (IntAct/BioGRID) [PMID 28330616]; PPTC7 (IntAct/BioGRID) [PMID 28330616]; PRKN (BioGRID) [PMID 32929329, 35256949, 35509820]; PRPF8 (BioGRID) [PMID 28515276]; PRPH (BioGRID) [PMID 34079125]; PSMA3 (BioGRID) [PMID 22079093]; PTMA (BioGRID) [PMID 24981860]; PTPRA (BioGRID) [PMID 32062451]; RAD52 (IntAct/BioGRID) [PMID 19338310]; RAF1 (BioGRID) [PMID 36244648]; RBM39 (BioGRID) [PMID 28302793]; RBX1 (BioGRID) [PMID 30349055]; RC3H1 (BioGRID) [PMID 23663784]; RC3H2 (BioGRID) [PMID 23663784]; RECQL4 (BioGRID) [PMID 29229926]; RET (BioGRID) [PMID 32062451]; RHOB (BioGRID) [PMID 31871319]; RIN3 (IntAct/BioGRID) [PMID 32552912]; RND3 (BioGRID) [PMID 31871319]; RPN1 (IntAct) [PMID 28877994]; RPRD1B (IntAct) [PMID 28877994]; RPSA (IntAct) [PMID 28877994]; RRAGB (BioGRID) [PMID 22863883].
CKB interacts with RRBP1 (IntAct) [PMID 28877994]; RRP1B (IntAct) [PMID 20926688]; RSPRY1 (IntAct) [PMID 28877994]; SAFB (IntAct) [PMID 28877994]; SCLY (BioGRID) [PMID 22863883]; SDC4 (IntAct) [PMID 28877994]; SDHA (IntAct/BioGRID) [PMID 29128334]; SEC13 (IntAct) [PMID 28877994]; SEC23A (IntAct) [PMID 28877994]; SEC23B (IntAct) [PMID 28877994]; SEC24C (IntAct) [PMID 28877994]; SEH1L (IntAct) [PMID 28877994]; SEMA7A (IntAct) [PMID 28877994]; SEPHS1 (IntAct) [PMID 28877994]; SEPTIN2 (IntAct) [PMID 28877994]; SEPTIN7 (IntAct) [PMID 28877994]; SERP2 (IntAct/BioGRID/HPRD) [PMID 16189514]; SERPINH1 (IntAct) [PMID 28877994]; SET (IntAct) [PMID 28877994]; SETD1A (IntAct) [PMID 28877994]; SF1 (IntAct) [PMID 26420826, 28877994]; SFPQ (IntAct) [PMID 28877994]; SGF29 (IntAct) [PMID 28877994]; SGTA (IntAct) [PMID 28877994]; SH2D3C (IntAct/BioGRID) [PMID 31980649].
CKB interacts with SH3GL1 (IntAct) [PMID 28877994]; SH3KBP1 (IntAct) [PMID 28877994]; SHKBP1 (IntAct) [PMID 28877994]; SIPA1L3 (IntAct) [PMID 28877994]; SIRT7 (BioGRID) [PMID 22586326]; SLBP (IntAct) [PMID 28877994]; SLC12A6 (IntAct) [PMID 18566107]; SLC15A3 (IntAct/BioGRID) [PMID 30833792]; SMN1 (IntAct) [PMID 28877994]; SMN2 (IntAct) [PMID 28877994]; SMTN (IntAct) [PMID 28877994]; SNCA (BioGRID) [PMID 36634849]; SNRNP70 (IntAct) [PMID 28877994]; SNRPD1 (BioGRID) [PMID 35831314]; SNW1 (IntAct) [PMID 28877994]; SNX9 (IntAct) [PMID 28877994]; SOAT1 (IntAct/BioGRID) [PMID 29128334]; SOD1 (IntAct/BioGRID) [PMID 24981860, 29128334]; SORBS1 (IntAct) [PMID 28877994]; SORBS2 (IntAct) [PMID 28877994]; SOS2 (IntAct/BioGRID) [PMID 32203420]; SOX2 (BioGRID) [PMID 34732716]; SPICE1 (IntAct/BioGRID) [PMID 26638075]; SPINT1 (IntAct) [PMID 28877994]; SPTAN1 (IntAct) [PMID 28877994].
CKB interacts with SPTBN1 (IntAct) [PMID 28877994]; SQSTM1 (IntAct/BioGRID) [PMID 28877994, 33545068]; SRC (IntAct) [PMID 28877994]; SRRM2 (IntAct) [PMID 28877994]; SRRT (IntAct) [PMID 28877994]; SSR1 (IntAct) [PMID 28877994]; STOML2 (IntAct) [PMID 28877994]; STON2 (IntAct) [PMID 28877994]; SUMO2 (BioGRID) [PMID 24981860]; TAB1 (IntAct/BioGRID) [PMID 21900206]; TARDBP (BioGRID) [PMID 29715546]; TBCB (BioGRID) [PMID 22863883]; TERF1 (IntAct/BioGRID) [PMID 21044950]; TFCP2 (BioGRID) [PMID 31501420]; TGM2 (BioGRID) [PMID 22863883]; TINF2 (IntAct/BioGRID) [PMID 21044950]; TKT (BioGRID) [PMID 24981860]; TNIP2 (BioGRID) [PMID 27609421]; TPI1 (BioGRID) [PMID 24981860]; TPM1 (BioGRID) [PMID 26344197]; TPM3 (BioGRID) [PMID 26344197]; TPM4 (BioGRID) [PMID 26344197]; TRAF3IP1 (IntAct/BioGRID) [PMID 20391533]; TRIM24 (IntAct/BioGRID) [PMID 24981860]; TRIM25 (IntAct) [PMID 22810585].
CKB interacts with TRIM63 (BioGRID) [PMID 18157088]; TRIM67 (BioGRID) [PMID 36215168]; UBE2M (BioGRID) [PMID 28581483]; UBE3A (BioGRID) [PMID 31329371]; UBFD1 (BioGRID) [PMID 22863883]; UFL1 (BioGRID) [PMID 32807901]; UNC93B1 (IntAct/BioGRID) [PMID 30833792]; USP15 (IntAct/BioGRID) [PMID 19615732]; USP38 (BioGRID) [PMID 31874856]; USPL1 (IntAct/BioGRID) [PMID 19615732]; VDAC1 (IntAct/BioGRID) [PMID 29128334]; WDR76 (BioGRID) [PMID 31353912]; YAP1 (BioGRID) [PMID 31501420]; YWHAE (BioGRID) [PMID 35831314]; YWHAG (BioGRID) [PMID 22863883]; YWHAQ (BioGRID) [PMID 35831314]; ZC3H18 (BioGRID) [PMID 29298432]; ZRANB1 (BioGRID) [PMID 35944360].
CKB is in a complex with ACTB (CORUM) [PMID 17620012]; API5 (CORUM) [PMID 17620012]; C1QBP (CORUM) [PMID 17620012]; DDX39A (CORUM) [PMID 17620012]; EMD (CORUM) [PMID 17620012]; H1-1 (CORUM) [PMID 17620012]; HDGF (CORUM) [PMID 17620012]; HNRNPK (CORUM) [PMID 17620012]; HNRNPL (CORUM) [PMID 17620012]; HNRNPU (CORUM) [PMID 17620012]; ILF3 (CORUM) [PMID 17620012]; IQGAP1 (CORUM) [PMID 17620012]; LEMD3 (CORUM) [PMID 17620012]; LMNB1 (CORUM) [PMID 17620012]; LSM8 (CORUM) [PMID 17620012]; NMI (CORUM) [PMID 17620012]; PDCD4 (CORUM) [PMID 17620012]; RBL2 (CORUM) [PMID 17620012]; SNRPD1 (CORUM) [PMID 17620012]; THRA (CORUM) [PMID 17620012]; YWHAE (CORUM) [PMID 17620012]; YWHAQ (CORUM) [PMID 17620012].